# pyruvate carboxylase activity

Organism: Rattus norvegicus
Source: Gene Ontology annotations
Aspect: molecular function
Evidence codes: IBA biological aspect of ancestor; IDA direct assay; IEA electronic annotation; IMP mutant phenotype; ISO sequence orthology; ISS sequence or structural similarity

Catalysis of the reaction: ATP + bicarbonate + pyruvate = ADP + 2 H+ + oxaloacetate + phosphate.

Genes annotated directly (1):
- Pc (pyruvate carboxylase): enables, IMP PMID:12949377; IDA PMID:4353083; IEA; ISS; 2 more

Identifier: GO:0004736
Parent terms: is a ligase activity, forming carbon-carbon bonds
